Gene list: PMC2537575__F5
Species: Homo sapiens
Database: Harmonizome dataset PFOCR Pathway Figure Associations 2024
Description: NFKB canonical signaling pathway from IPA (Pathway Figure Optical Character Recognition, )
Study: PMC2537575
Link: https://pfocr.wikipathways.org/figures/PMC2537575__F5.html
Set type: pathway
Association: protein-pathway associations extracted from figures in published literature
Measurement: association by literature curation

Genes (11):
- EGF (epidermal growth factor)
- LCK (LCK proto-oncogene, Src family tyrosine kinase)
- LTA (lymphotoxin alpha)
- NGF (nerve growth factor)
- PLCG2 (phospholipase C gamma 2)
- RELA (RELA proto-oncogene, NF-kB subunit)
- RELB (RELB proto-oncogene, NF-kB subunit)
- TGFA (transforming growth factor alpha)
- TIRAP (TIR domain containing adaptor protein)
- TRAF2 (TNF receptor associated factor 2)
- ZAP70 (zeta chain of T cell receptor associated protein kinase 70)
